Organism: Homo sapiens
Source: miEAA, GO Annotations indirect mature

microRNAs (143):
hsa-miR-103a-3p, hsa-miR-106a-5p, hsa-miR-106b-5p, hsa-miR-107, hsa-miR-1236-3p, hsa-miR-125a-3p, hsa-miR-1292-5p, hsa-miR-1301-3p, hsa-miR-133a-5p, hsa-miR-133b, hsa-miR-138-5p, hsa-miR-139-3p, hsa-miR-140-3p, hsa-miR-152-5p, hsa-miR-17-5p, hsa-miR-1914-3p, hsa-miR-1914-5p, hsa-miR-193b-3p, hsa-miR-200a-5p, hsa-miR-200b-5p, hsa-miR-204-5p, hsa-miR-20a-5p, hsa-miR-20b-5p, hsa-miR-211-5p, hsa-miR-219a-5p,
hsa-miR-223-5p, hsa-miR-302b-5p, hsa-miR-302c-5p, hsa-miR-302d-5p, hsa-miR-30a-5p, hsa-miR-30b-5p, hsa-miR-30c-5p, hsa-miR-30d-5p, hsa-miR-30e-5p, hsa-miR-31-5p, hsa-miR-3122, hsa-miR-3136-5p, hsa-miR-3153, hsa-miR-3175, hsa-miR-3184-3p, hsa-miR-3185, hsa-miR-32-3p, hsa-miR-324-5p, hsa-miR-329-5p, hsa-miR-335-5p, hsa-miR-3609, hsa-miR-3663-5p, hsa-miR-3667-3p, hsa-miR-374a-5p, hsa-miR-374b-5p,
hsa-miR-378a-3p, hsa-miR-3913-5p, hsa-miR-3977, hsa-miR-4269, hsa-miR-4433b-5p, hsa-miR-4439, hsa-miR-4446-5p, hsa-miR-4464, hsa-miR-4471, hsa-miR-4477a, hsa-miR-450a-1-3p, hsa-miR-4513, hsa-miR-4514, hsa-miR-4534, hsa-miR-4646-3p, hsa-miR-4692, hsa-miR-4727-5p, hsa-miR-4742-5p, hsa-miR-4748, hsa-miR-4755-5p, hsa-miR-4779, hsa-miR-4782-3p, hsa-miR-4790-3p, hsa-miR-4796-3p, hsa-miR-483-5p,
hsa-miR-495-3p, hsa-miR-5001-3p, hsa-miR-5006-3p, hsa-miR-5008-3p, hsa-miR-500a-5p, hsa-miR-501-5p, hsa-miR-5047, hsa-miR-5088-3p, hsa-miR-5194, hsa-miR-519d-3p, hsa-miR-526b-3p, hsa-miR-548ah-5p, hsa-miR-548at-5p, hsa-miR-548e-5p, hsa-miR-552-3p, hsa-miR-561-3p, hsa-miR-5688, hsa-miR-600, hsa-miR-605-3p, hsa-miR-6131, hsa-miR-623, hsa-miR-639, hsa-miR-6513-5p, hsa-miR-6516-5p, hsa-miR-665,
hsa-miR-6715b-3p, hsa-miR-6715b-5p, hsa-miR-6733-5p, hsa-miR-6736-3p, hsa-miR-6737-3p, hsa-miR-6738-3p, hsa-miR-6738-5p, hsa-miR-6739-5p, hsa-miR-6758-3p, hsa-miR-6758-5p, hsa-miR-6766-3p, hsa-miR-6780a-3p, hsa-miR-6783-5p, hsa-miR-6787-3p, hsa-miR-6792-3p, hsa-miR-6809-5p, hsa-miR-6830-5p, hsa-miR-6832-3p, hsa-miR-6834-3p, hsa-miR-6835-3p, hsa-miR-6840-3p, hsa-miR-6843-3p, hsa-miR-6848-3p, hsa-miR-6855-3p, hsa-miR-6856-3p,
hsa-miR-6856-5p, hsa-miR-6857-3p, hsa-miR-6881-3p, hsa-miR-6885-3p, hsa-miR-6895-5p, hsa-miR-7106-5p, hsa-miR-7111-3p, hsa-miR-7151-3p, hsa-miR-7156-3p, hsa-miR-7157-3p, hsa-miR-765, hsa-miR-8059, hsa-miR-877-3p, hsa-miR-877-5p, hsa-miR-887-5p, hsa-miR-93-5p, hsa-miR-940, hsa-miR-943

microRNA set: negative regulation of lymphangiogenesis (GO:1901491)
